# mRNA metabolic process

Organism: Caenorhabditis elegans
Source: Gene Ontology annotations
Aspect: biological process
Further genes annotated only to more specific terms: 313
Evidence codes: IEA electronic annotation; IMP mutant phenotype; ISS sequence or structural similarity; TAS traceable author statement

The chemical reactions and pathways involving mRNA, messenger RNA, which is responsible for carrying the coded genetic 'message', transcribed from DNA, to sites of protein assembly at the ribosomes.

Genes annotated directly (5):
- unc-75 (RRM domain-containing protein): involved in, ISS PMID:12906792
- fox-1 (Sex determination protein fox-1): involved in, IMP PMID:9927456
- sap-49 (Splicing factor 3B subunit 4): involved in, IEA
- cgh-1 (ATP-dependent RNA helicase cgh-1): involved in, TAS PMID:11546739; IMP PMID:24367695
- pab-1 (Polyadenylate-binding protein): involved in, IMP PMID:24367695

Identifier: GO:0016071
Synonyms: mRNA metabolism
Parent terms: is a RNA metabolic process
Child terms with annotated genes: mRNA processing (212); mRNA catabolic process (105); histone mRNA metabolic process (7); mRNA transcription (4); mRNA modification (5); mRNA methylguanosine-cap decapping (8); cytosolic mRNA polyadenylation (3)
